Organism: Mus musculus
Source: miEAA, GO Annotations indirect mature

microRNAs (110):
mmu-let-7b-5p, mmu-miR-105, mmu-miR-124-3p, mmu-miR-126a-3p, mmu-miR-129-1-3p, mmu-miR-129-2-3p, mmu-miR-129-5p, mmu-miR-144-3p, mmu-miR-148a-3p, mmu-miR-148b-3p, mmu-miR-149-5p, mmu-miR-150-5p, mmu-miR-152-3p, mmu-miR-155-5p, mmu-miR-15a-5p, mmu-miR-17-3p, mmu-miR-17-5p, mmu-miR-181a-5p, mmu-miR-1894-5p, mmu-miR-18a-5p, mmu-miR-1930-5p, mmu-miR-1960, mmu-miR-1971, mmu-miR-1981-5p, mmu-miR-19a-3p,
mmu-miR-19b-3p, mmu-miR-200a-3p, mmu-miR-205-5p, mmu-miR-20a-5p, mmu-miR-214-3p, mmu-miR-216a-5p, mmu-miR-217-5p, mmu-miR-219a-5p, mmu-miR-21a-5p, mmu-miR-223-3p, mmu-miR-23a-5p, mmu-miR-24-3p, mmu-miR-26a-5p, mmu-miR-26b-5p, mmu-miR-291a-3p, mmu-miR-294-3p, mmu-miR-295-3p, mmu-miR-29a-3p, mmu-miR-29b-1-5p, mmu-miR-301a-3p, mmu-miR-301b-3p, mmu-miR-302a-3p, mmu-miR-302b-3p, mmu-miR-302d-3p, mmu-miR-3064-5p,
mmu-miR-3065-5p, mmu-miR-3071-5p, mmu-miR-3085-3p, mmu-miR-30e-5p, mmu-miR-31-5p, mmu-miR-3101-5p, mmu-miR-3110-5p, mmu-miR-324-3p, mmu-miR-329-3p, mmu-miR-335-3p, mmu-miR-340-5p, mmu-miR-344d-3p, mmu-miR-344e-3p, mmu-miR-3470a, mmu-miR-3473a, mmu-miR-3475-3p, mmu-miR-34b-5p, mmu-miR-362-3p, mmu-miR-362-5p, mmu-miR-365-3p, mmu-miR-369-3p, mmu-miR-374b-5p, mmu-miR-375-3p, mmu-miR-3964, mmu-miR-3971,
mmu-miR-410-3p, mmu-miR-425-5p, mmu-miR-466f-3p, mmu-miR-466f-5p, mmu-miR-466h-5p, mmu-miR-466j, mmu-miR-466m-5p, mmu-miR-466q, mmu-miR-467f, mmu-miR-486a-5p, mmu-miR-494-3p, mmu-miR-499-5p, mmu-miR-5114, mmu-miR-5125, mmu-miR-5127, mmu-miR-5133, mmu-miR-532-3p, mmu-miR-541-5p, mmu-miR-568, mmu-miR-669b-5p, mmu-miR-669c-3p, mmu-miR-669e-3p, mmu-miR-669m-5p, mmu-miR-670-5p, mmu-miR-675-3p,
mmu-miR-677-5p, mmu-miR-687, mmu-miR-696, mmu-miR-702-3p, mmu-miR-760-3p, mmu-miR-7b-5p, mmu-miR-871-5p, mmu-miR-883a-3p, mmu-miR-883b-3p, mmu-miR-9-5p

microRNA set: platelet-derived growth factor receptor signaling pathway (GO:0048008)
